Gene class: Elevated expression in Glioblastoma Multiforme (TCGA) (cancer) (part 1 of 2)
Species: Homo sapiens
Database: Human Protein Atlas

Genes (972):
- NMB: (cancer enhanced, 277.2 pTPM)
- IGSF21: (group enriched, 21.5 pTPM)
- IBSP: (cancer enhanced, 19.3 pTPM)
- CRISPLD1: (cancer enhanced, 73.2 pTPM)
- CFAP61: (cancer enhanced, 3.2 pTPM)
- NTSR2: (cancer enriched, 10.4 pTPM)
- TAFA5 (TAFA chemokine like family member 5): (cancer enhanced, 25.9 pTPM)
- KCNJ9: (cancer enriched, 4.6 pTPM)
- PTPRZ1: (cancer enriched, 591.3 pTPM)
- CYP46A1 (cytochrome P450 family 46 subfamily A member 1): (cancer enriched, 11.3 pTPM)
- GNG3: (cancer enriched, 33.1 pTPM)
- HAPSTR2: (cancer enhanced, 1.2 pTPM)
- PCDH15: (cancer enriched, 5.3 pTPM)
- DRP2: (cancer enhanced, 2.6 pTPM)
- ZDHHC15: (cancer enhanced, 5.3 pTPM)
- MEOX2: (cancer enriched, 26.2 pTPM)
- LPAR1: (cancer enhanced, 34.8 pTPM)
- TUBB4A: (group enriched, 145.4 pTPM)
- COL20A1 (collagen type XX alpha 1 chain): (cancer enriched, 38.2 pTPM)
- TPST1: (cancer enhanced, 82.8 pTPM)
- SNAP25: (cancer enriched, 76.6 pTPM)
- SPOCK3: (group enriched, 9.6 pTPM)
- CERS1: (cancer enriched, 238.8 pTPM)
- MYO16: (cancer enhanced, 2.1 pTPM)
- RNF112: (cancer enriched, 13.2 pTPM)
- SNN: (cancer enhanced, 100.3 pTPM)
- MAP6: (cancer enhanced, 45.7 pTPM)
- TMOD2: (cancer enhanced, 15.7 pTPM)
- GRIK2: (cancer enriched, 9.5 pTPM)
- NOVA2: (cancer enhanced, 12.6 pTPM)
- ABAT: (cancer enhanced, 88.5 pTPM)
- SCG3: (group enriched, 72.3 pTPM)
- ATP1A3: (group enriched, 43.7 pTPM)
- LASP1NB: (cancer enhanced, 4.4 pTPM)
- PPP2R2B: (cancer enriched, 46.2 pTPM)
- PRSS35: (group enriched, 4.7 pTPM)
- LPL (lipoprotein lipase): (cancer enhanced, 62.0 pTPM)
- RANBP3L: (group enriched, 7.1 pTPM)
- GFPT2 (glutamine--fructose-6-phosphate transaminase 2): (cancer enhanced, 32.8 pTPM)
- GSX2: (cancer enriched, 4.7 pTPM)
- ZNF488: (cancer enhanced, 8.6 pTPM)
- PLAAT1: (cancer enhanced, 19.6 pTPM)
- ARHGDIG: (cancer enhanced, 15.6 pTPM)
- NKAIN1: (group enriched, 8.1 pTPM)
- MAOB: (cancer enhanced, 147.7 pTPM)
- SLC7A14: (cancer enhanced, 1.4 pTPM)
- YJEFN3: (cancer enhanced, 5.0 pTPM)
- OLFM2: (cancer enhanced, 207.2 pTPM)
- ACSBG1: (cancer enhanced, 16.2 pTPM)
- SLC4A4: (group enriched, 40.3 pTPM)
- REEP1: (cancer enhanced, 15.3 pTPM)
- TVP23A: (cancer enhanced, 5.8 pTPM)
- VGLL2: (cancer enhanced, 1.1 pTPM)
- ASIC1: (cancer enriched, 25.7 pTPM)
- FABP7: (group enriched, 894.0 pTPM)
- DBX2: (cancer enriched, 6.8 pTPM)
- MSTN (myostatin): (cancer enriched, 9.9 pTPM)
- MSANTD3-TMEFF1 (MSANTD3-TMEFF1 readthrough): (cancer enhanced, 15.0 pTPM)
- RASL12: (cancer enhanced, 36.9 pTPM)
- TMEM132C (transmembrane protein 132C): (group enriched, 2.6 pTPM)
- DTNA: (cancer enriched, 197.2 pTPM)
- ASIC4: (cancer enriched, 22.0 pTPM)
- PAX6 (paired box 6): (cancer enhanced, 15.7 pTPM)
- ACTL6B: (group enriched, 9.4 pTPM)
- PTPRN: (group enriched, 22.5 pTPM)
- ABCG2: (cancer enhanced, 17.5 pTPM)
- PHYHIPL: (group enriched, 19.5 pTPM)
- TTYH1: (cancer enriched, 48.5 pTPM)
- ELOVL2: (group enriched, 41.7 pTPM)
- TMEM178A: (group enriched, 31.5 pTPM)
- OR4N2 (olfactory receptor family 4 subfamily N member 2): (cancer enriched, 1.1 pTPM)
- CFAP107: (group enriched, 4.0 pTPM)
- ADCYAP1R1: (cancer enriched, 74.3 pTPM)
- SPRN: (group enriched, 1.5 pTPM)
- RASL10A: (group enriched, 5.9 pTPM)
- TMEM132B: (cancer enriched, 7.8 pTPM)
- FCGR1A: (cancer enhanced, 65.4 pTPM)
- FGFBP3 (fibroblast growth factor binding protein 3): (cancer enhanced, 7.9 pTPM)
- CAMKV: (group enriched, 7.4 pTPM)
- SLC4A3: (cancer enhanced, 25.7 pTPM)
- SMIM45: (cancer enriched, 10.5 pTPM)
- THRA: (cancer enhanced, 138.2 pTPM)
- IGDCC3: (group enriched, 4.8 pTPM)
- POU3F2: (cancer enriched, 27.4 pTPM)
- APC2: (cancer enriched, 37.4 pTPM)
- CNTN1: (cancer enhanced, 43.2 pTPM)
- MBP: (group enriched, 706.6 pTPM)
- GET1-SH3BGR (GET1-SH3BGR readthrough): (cancer enhanced, 3.6 pTPM)
- MLC1: (cancer enriched, 232.4 pTPM)
- CNKSR2: (group enriched, 3.9 pTPM)
- MRO: (cancer enriched, 10.4 pTPM)
- APLNR: (cancer enhanced, 78.7 pTPM)
- PI16: (cancer enhanced, 23.0 pTPM)
- PTX3: (cancer enhanced, 39.1 pTPM)
- CPT1C: (cancer enhanced, 28.7 pTPM)
- ATP6V0E2: (cancer enhanced, 323.4 pTPM)
- ROM1: (cancer enriched, 51.8 pTPM)
- CCK: (cancer enhanced, 19.0 pTPM)
- PNMA8C (PNMA family member 8C): (cancer enriched, 5.6 pTPM)
- PRPH: (group enriched, 7.8 pTPM)
- GNG2: (cancer enhanced, 56.3 pTPM)
- INSM1: (cancer enhanced, 15.0 pTPM)
- KCNE5 (potassium voltage-gated channel subfamily E regulatory subunit 5): (cancer enriched, 14.5 pTPM)
- FAM131B: (cancer enriched, 28.3 pTPM)
- CXXC4: (cancer enhanced, 5.1 pTPM)
- RNASE3: (cancer enriched, 4.2 pTPM)
- FAIM2: (cancer enriched, 74.2 pTPM)
- DTX1: (cancer enhanced, 7.8 pTPM)
- LY6H (lymphocyte antigen 6 family member H): (group enriched, 20.9 pTPM)
- SLIT1: (group enriched, 17.1 pTPM)
- TCEAL6: (cancer enriched, 8.2 pTPM)
- RAB31: (cancer enhanced, 175.5 pTPM)
- FJX1: (cancer enhanced, 49.4 pTPM)
- SEZ6L: (cancer enriched, 26.3 pTPM)
- SNTG1: (cancer enriched, 9.6 pTPM)
- DLL3: (cancer enhanced, 60.2 pTPM)
- ENSG00000260342: (cancer enhanced, 5.7 pTPM)
- KCND2: (cancer enhanced, 12.7 pTPM)
- GRIA2: (group enriched, 25.4 pTPM)
- SNCB: (cancer enriched, 29.2 pTPM)
- TBR1 (T-box brain transcription factor 1): (group enriched, 1.1 pTPM)
- GABRA5: (group enriched, 2.4 pTPM)
- RGS7: (cancer enhanced, 3.3 pTPM)
- RAMP1: (cancer enhanced, 334.5 pTPM)
- SIGLEC8: (cancer enhanced, 12.6 pTPM)
- GRIK1: (cancer enriched, 9.1 pTPM)
- SGCB: (cancer enhanced, 100.0 pTPM)
- MMP16: (cancer enhanced, 8.5 pTPM)
- JAM2: (cancer enriched, 54.4 pTPM)
- METRN: (cancer enhanced, 377.7 pTPM)
- SALL3: (cancer enriched, 8.8 pTPM)
- GBX2: (group enriched, 2.7 pTPM)
- DPYSL3: (cancer enhanced, 228.8 pTPM)
- IGLON5: (cancer enhanced, 15.6 pTPM)
- APLP1: (group enriched, 169.5 pTPM)
- FNDC9: (cancer enriched, 1.4 pTPM)
- PKIA: (cancer enhanced, 42.4 pTPM)
- MSMP: (cancer enhanced, 61.7 pTPM)
- HBG1: (group enriched, 2.3 pTPM)
- PLPPR4: (cancer enhanced, 7.0 pTPM)
- RHBDL3: (cancer enriched, 11.3 pTPM)
- LRRN3: (cancer enriched, 30.3 pTPM)
- TREM2: (cancer enhanced, 181.5 pTPM)
- SLC6A1: (group enriched, 24.4 pTPM)
- DLG4: (cancer enhanced, 28.2 pTPM)
- EYA4: (cancer enhanced, 4.0 pTPM)
- PHF24: (cancer enhanced, 2.5 pTPM)
- CREG2: (cancer enhanced, 1.7 pTPM)
- DPYSL5 (dihydropyrimidinase like 5): (group enriched, 38.9 pTPM)
- FNDC5: (group enriched, 6.8 pTPM)
- SNRPE: (cancer enhanced, 212.5 pTPM)
- NAP1L5: (cancer enhanced, 24.1 pTPM)
- CNIH3: (group enriched, 20.5 pTPM)
- CHN1: (cancer enhanced, 84.6 pTPM)
- NPAS3: (cancer enhanced, 16.9 pTPM)
- CDK4: (cancer enriched, 998.2 pTPM)
- CBLN4: (cancer enhanced, 2.7 pTPM)
- FXYD6 (FXYD domain containing ion transport regulator 6): (cancer enriched, 639.2 pTPM)
- CACNG3: (cancer enriched, 1.9 pTPM)
- SPOCD1 (SPOC domain containing 1): (group enriched, 43.7 pTPM)
- CRB2: (group enriched, 16.5 pTPM)
- RGMA: (cancer enriched, 177.2 pTPM)
- PAK5: (group enriched, 1.3 pTPM)
- DPP10: (cancer enhanced, 3.9 pTPM)
- GAL3ST3: (group enriched, 6.5 pTPM)
- HBA2: (cancer enhanced, 937.8 pTPM)
- TUBB2B: (cancer enriched, 842.3 pTPM)
- ID3: (cancer enhanced, 285.1 pTPM)
- TAFA1: (cancer enhanced, 1.9 pTPM)
- TAGLN3: (cancer enhanced, 64.0 pTPM)
- FNDC4: (cancer enhanced, 74.5 pTPM)
- GPR34: (group enriched, 41.4 pTPM)
- RPH3A: (cancer enriched, 16.1 pTPM)
- GRIA4: (group enriched, 24.0 pTPM)
- CAMK2N2: (cancer enhanced, 22.2 pTPM)
- UNC80: (cancer enhanced, 1.9 pTPM)
- KIF1A: (cancer enhanced, 22.9 pTPM)
- ZSCAN1: (cancer enhanced, 6.5 pTPM)
- SEPTIN4: (cancer enhanced, 65.7 pTPM)
- DAAM2: (group enriched, 35.5 pTPM)
- GAD2: (group enriched, 1.4 pTPM)
- GABRA1: (cancer enhanced, 1.5 pTPM)
- SCN3A: (cancer enhanced, 3.1 pTPM)
- SEC61G: (cancer enriched, 3303.4 pTPM)
- OLIG2: (cancer enriched, 115.9 pTPM)
- CHST8: (group enriched, 11.8 pTPM)
- CACNG5: (cancer enhanced, 1.5 pTPM)
- PSD2: (cancer enriched, 30.3 pTPM)
- LSAMP: (cancer enhanced, 38.2 pTPM)
- SOBP: (cancer enhanced, 9.6 pTPM)
- AQP1 (aquaporin 1 (Colton blood group)): (cancer enhanced, 577.9 pTPM)
- MAP1B: (cancer enhanced, 79.0 pTPM)
- SCN1A: (cancer enriched, 2.5 pTPM)
- DPP6: (cancer enriched, 56.5 pTPM)
- EFNB3 (ephrin B3): (cancer enhanced, 25.0 pTPM)
- PCDHGC4: (cancer enriched, 16.3 pTPM)
- HBB: (cancer enhanced, 1324.2 pTPM)
- ADGRB3: (cancer enriched, 10.4 pTPM)
- TMEM271: (cancer enriched, 1.3 pTPM)
- ENSG00000273088: (cancer enhanced, 1.5 pTPM)
- SOX8: (cancer enriched, 104.6 pTPM)
- CHI3L2: (cancer enriched, 399.3 pTPM)
- SPRED3: (cancer enhanced, 7.3 pTPM)
- PTPRO: (group enriched, 13.8 pTPM)
- KLHL4: (cancer enriched, 16.8 pTPM)
- ENSG00000255641: (cancer enriched, 4.8 pTPM)
- DEFA1: (cancer enhanced, 1.5 pTPM)
- VIPR2 (vasoactive intestinal peptide receptor 2): (cancer enhanced, 13.0 pTPM)
- PPM1E: (cancer enhanced, 4.4 pTPM)
- CLDN5: (cancer enriched, 131.6 pTPM)
- ARMC12: (cancer enhanced, 3.3 pTPM)
- SV2A: (cancer enriched, 49.6 pTPM)
- MYLK2: (cancer enhanced, 1.1 pTPM)
- PNMA2: (cancer enhanced, 54.8 pTPM)
- PAMR1: (cancer enhanced, 26.4 pTPM)
- CASKIN1: (group enriched, 3.7 pTPM)
- MARCHF9: (cancer enhanced, 125.2 pTPM)
- TTC9B: (cancer enriched, 16.4 pTPM)
- DSEL: (cancer enhanced, 13.5 pTPM)
- SLC1A3 (solute carrier family 1 member 3): (cancer enriched, 484.6 pTPM)
- AQP4: (cancer enriched, 397.9 pTPM)
- RCAN1: (cancer enhanced, 209.1 pTPM)
- KLHL32: (cancer enhanced, 3.8 pTPM)
- ADGRL3: (cancer enriched, 22.4 pTPM)
- FAM135B: (cancer enhanced, 2.2 pTPM)
- ATP6V1G2: (cancer enriched, 12.1 pTPM)
- VAT1L: (cancer enhanced, 12.8 pTPM)
- PLP1: (group enriched, 510.0 pTPM)
- DTX3: (cancer enhanced, 206.5 pTPM)
- NOVA1: (cancer enriched, 95.1 pTPM)
- RPRML: (group enriched, 1.9 pTPM)
- ITM2A: (cancer enhanced, 84.5 pTPM)
- CACNG7: (cancer enriched, 52.6 pTPM)
- TTYH2: (group enriched, 47.9 pTPM)
- SLC17A7: (cancer enriched, 24.5 pTPM)
- MYT1: (cancer enhanced, 4.0 pTPM)
- PLEKHB1: (cancer enhanced, 232.1 pTPM)
- BMPER: (cancer enhanced, 3.0 pTPM)
- BEGAIN: (cancer enhanced, 5.9 pTPM)
- ELAVL4: (cancer enhanced, 9.7 pTPM)
- LHX2: (cancer enhanced, 38.4 pTPM)
- MAP2 (microtubule associated protein 2): (cancer enhanced, 101.8 pTPM)
- ST18: (group enriched, 1.2 pTPM)
- TRDJ1: (cancer enhanced, 57.0 pTPM)
- RND2: (group enriched, 71.9 pTPM)
- GPR158: (cancer enhanced, 2.3 pTPM)
- CDH4: (group enriched, 6.1 pTPM)
- SLC35G2: (cancer enhanced, 24.7 pTPM)
- KCNQ2: (cancer enriched, 38.2 pTPM)
- EPHB1: (cancer enriched, 18.5 pTPM)
- FAM229B: (cancer enhanced, 96.5 pTPM)
- DGKB: (cancer enriched, 4.2 pTPM)
- NKAIN4: (cancer enriched, 150.7 pTPM)
- PDE4B: (cancer enhanced, 64.4 pTPM)
- NTRK2: (cancer enhanced, 135.6 pTPM)
- SALL1: (cancer enhanced, 46.0 pTPM)
- PTPN5: (group enriched, 5.0 pTPM)
- SULT4A1: (cancer enriched, 3.5 pTPM)
- POU3F4: (group enriched, 10.5 pTPM)
- CDH20: (cancer enriched, 10.7 pTPM)
- GABBR2: (group enriched, 12.3 pTPM)
- FAM107A: (cancer enriched, 303.8 pTPM)
- LRRTM2: (cancer enriched, 7.3 pTPM)
- RGS8: (cancer enhanced, 1.5 pTPM)
- PPFIA2: (group enriched, 4.2 pTPM)
- FSD1: (cancer enhanced, 21.6 pTPM)
- ETNPPL: (group enriched, 18.2 pTPM)
- C1QTNF4: (group enriched, 1.9 pTPM)
- GNB3: (group enriched, 2.3 pTPM)
- TMEM169: (cancer enhanced, 6.2 pTPM)
- CPNE5: (cancer enhanced, 28.1 pTPM)
- SHISA4: (cancer enhanced, 40.5 pTPM)
- PDZD4: (group enriched, 37.5 pTPM)
- AK5: (group enriched, 9.7 pTPM)
- SALL2: (cancer enhanced, 39.4 pTPM)
- B3GAT2: (group enriched, 12.7 pTPM)
- RAB9B: (cancer enhanced, 4.1 pTPM)
- ITM2C: (cancer enhanced, 1036.9 pTPM)
- DPF3: (cancer enriched, 8.5 pTPM)
- C11orf87: (cancer enhanced, 1.1 pTPM)
- ZCCHC18: (cancer enhanced, 2.3 pTPM)
- ADORA3: (cancer enhanced, 37.1 pTPM)
- HAMP: (group enriched, 95.7 pTPM)
- NTRK3: (group enriched, 22.8 pTPM)
- PHYHIP: (cancer enhanced, 14.1 pTPM)
- PCDHGA9: (group enriched, 10.3 pTPM)
- IRX1: (group enriched, 10.9 pTPM)
- INA: (group enriched, 7.8 pTPM)
- CHL1 (cell adhesion molecule L1 like): (cancer enhanced, 40.5 pTPM)
- AGAP2: (cancer enriched, 74.4 pTPM)
- C10orf105: (cancer enriched, 2.3 pTPM)
- RAB41: (cancer enriched, 4.6 pTPM)
- B4GALNT1: (cancer enriched, 49.5 pTPM)
- ROBO3: (cancer enhanced, 3.5 pTPM)
- CABP1: (group enriched, 8.0 pTPM)
- CHST10: (cancer enhanced, 39.8 pTPM)
- CD163: (cancer enhanced, 100.8 pTPM)
- YIPF7: (cancer enhanced, 1.0 pTPM)
- DPF1: (group enriched, 20.5 pTPM)
- H2BW2: (cancer enhanced, 1.7 pTPM)
- LCTL: (cancer enhanced, 2.6 pTPM)
- PON2: (cancer enhanced, 386.2 pTPM)
- CASQ1: (cancer enhanced, 9.6 pTPM)
- ZDHHC22: (cancer enriched, 15.0 pTPM)
- RNF175 (ring finger protein 175): (cancer enhanced, 8.0 pTPM)
- ZNF705A: (group enriched, 2.8 pTPM)
- FAM181B: (cancer enriched, 46.4 pTPM)
- SEMA6D: (cancer enhanced, 21.4 pTPM)
- SHOX2: (cancer enhanced, 6.9 pTPM)
- LOXL3: (group enriched, 20.9 pTPM)
- TMEM108: (cancer enhanced, 21.7 pTPM)
- TSPAN7: (cancer enhanced, 288.7 pTPM)
- PRRT1: (cancer enhanced, 1.9 pTPM)
- APLN (apelin): (group enriched, 69.2 pTPM)
- ANK2: (cancer enhanced, 51.3 pTPM)
- SPP1: (cancer enhanced, 4384.1 pTPM)
- TREML1: (cancer enhanced, 3.0 pTPM)
- LRRC4C: (group enriched, 11.3 pTPM)
- GRM3: (group enriched, 5.3 pTPM)
- MAPK4: (cancer enriched, 38.1 pTPM)
- NRXN2: (cancer enhanced, 55.7 pTPM)
- DENND2A: (cancer enriched, 74.8 pTPM)
- GPR62: (cancer enriched, 1.6 pTPM)
- DKK3: (cancer enhanced, 135.2 pTPM)
- UNC13A: (group enriched, 4.9 pTPM)
- ASCL1: (group enriched, 35.7 pTPM)
- SLC24A4: (cancer enhanced, 1.5 pTPM)
- RALYL: (cancer enhanced, 4.8 pTPM)
- TTLL9: (cancer enhanced, 1.8 pTPM)
- NKAIN3: (cancer enhanced, 6.1 pTPM)
- SCD5: (cancer enriched, 339.9 pTPM)
- KCNA2: (group enriched, 3.9 pTPM)
- NLGN4X: (cancer enhanced, 18.6 pTPM)
- GRM8: (group enriched, 1.6 pTPM)
- FRMD5: (cancer enhanced, 15.2 pTPM)
- CRMP1: (group enriched, 121.5 pTPM)
- SLC10A4: (cancer enriched, 7.6 pTPM)
- DACT3: (cancer enhanced, 24.7 pTPM)
- LANCL2: (group enriched, 85.3 pTPM)
- PRR32: (cancer enhanced, 1.4 pTPM)
- CDH10 (cadherin 10): (cancer enriched, 7.0 pTPM)
- TMEM255A: (group enriched, 40.9 pTPM)
- CAMK2B: (cancer enhanced, 21.9 pTPM)
- NKAIN2: (cancer enhanced, 3.6 pTPM)
- PRRT2: (cancer enhanced, 14.9 pTPM)
- PDYN: (group enriched, 5.2 pTPM)
- CADM3: (cancer enhanced, 62.5 pTPM)
- ZNF853: (cancer enhanced, 26.3 pTPM)
- PCDHB10: (cancer enhanced, 11.0 pTPM)
- MORN5: (cancer enhanced, 9.7 pTPM)
- SHC3: (cancer enhanced, 8.7 pTPM)
- OPCML: (cancer enhanced, 7.1 pTPM)
- INKA2: (cancer enhanced, 18.3 pTPM)
- DNAH9: (cancer enhanced, 13.5 pTPM)
- ARC: (cancer enriched, 59.7 pTPM)
- SLC4A8: (group enriched, 7.6 pTPM)
- MPP2: (cancer enhanced, 13.9 pTPM)
- PLXNA4: (cancer enhanced, 7.0 pTPM)
- C1orf94: (cancer enriched, 3.5 pTPM)
- GPC5: (cancer enhanced, 4.2 pTPM)
- NTNG1: (cancer enhanced, 5.0 pTPM)
- RNF182: (cancer enhanced, 11.2 pTPM)
- TMEFF1: (group enriched, 3.0 pTPM)
- POU3F3: (group enriched, 42.6 pTPM)
- SLC1A2: (cancer enriched, 93.1 pTPM)
- NOS2: (group enriched, 13.7 pTPM)
- ADAM11: (cancer enhanced, 2.0 pTPM)
- ENKUR: (group enriched, 14.9 pTPM)
- COLGALT2: (group enriched, 24.8 pTPM)
- DLGAP1: (cancer enhanced, 9.7 pTPM)
- P2RY12: (cancer enriched, 23.8 pTPM)
- BTBD17: (cancer enriched, 15.8 pTPM)
- DIPK1C (divergent protein kinase domain 1C): (group enriched, 35.2 pTPM)
- IL13RA2: (cancer enhanced, 34.1 pTPM)
- MOG: (group enriched, 4.4 pTPM)
- SPARCL1: (cancer enhanced, 1092.8 pTPM)
- FAM171B: (cancer enriched, 24.6 pTPM)
- FADS2 (fatty acid desaturase 2): (cancer enhanced, 280.7 pTPM)
- KCNB1: (cancer enhanced, 2.4 pTPM)
- SLC25A53: (cancer enhanced, 2.7 pTPM)
- SMOX: (cancer enhanced, 83.2 pTPM)
- TCEAL2: (cancer enhanced, 58.8 pTPM)
- SPACDR: (cancer enriched, 12.9 pTPM)
- TMIGD3: (cancer enhanced, 4.4 pTPM)
- PHACTR3: (group enriched, 17.4 pTPM)
- ARNT2 (aryl hydrocarbon receptor nuclear translocator 2): (cancer enhanced, 52.2 pTPM)
- ZEB1: (cancer enhanced, 36.6 pTPM)
- HIGD1B: (cancer enhanced, 23.4 pTPM)
- CELF5: (cancer enhanced, 3.9 pTPM)
- TMEM178B (transmembrane protein 178B): (cancer enhanced, 8.7 pTPM)
- ADGRA1 (adhesion G protein-coupled receptor A1): (cancer enriched, 8.8 pTPM)
- ILDR2: (cancer enhanced, 7.4 pTPM)
- SOX21: (cancer enhanced, 20.3 pTPM)
- OMG: (cancer enriched, 31.0 pTPM)
- MAST1: (cancer enhanced, 7.5 pTPM)
- SOX3: (cancer enhanced, 3.3 pTPM)
- SCRT2: (cancer enriched, 1.7 pTPM)
- LRRTM3: (cancer enriched, 4.1 pTPM)
- ATP1B2: (cancer enriched, 303.7 pTPM)
- SYT1 (synaptotagmin 1): (cancer enhanced, 14.4 pTPM)
- RIMS4: (cancer enhanced, 11.5 pTPM)
- PPP1R17: (group enriched, 1.0 pTPM)
- ZNF711: (cancer enhanced, 13.8 pTPM)
- LRRN1: (cancer enhanced, 23.6 pTPM)
- CELF3: (group enriched, 11.2 pTPM)
- CLDN11: (cancer enriched, 10.8 pTPM)
- CLIP2: (cancer enhanced, 96.1 pTPM)
- TRIM9: (cancer enriched, 71.3 pTPM)
- FBXL16: (cancer enhanced, 22.3 pTPM)
- HEPACAM: (cancer enriched, 81.9 pTPM)
- NIM1K (NIM1 serine/threonine protein kinase): (cancer enriched, 14.8 pTPM)
- B3GALT2 (beta-1,3-galactosyltransferase 2): (cancer enhanced, 3.6 pTPM)
- RSPO2: (cancer enhanced, 2.1 pTPM)
- RGR: (cancer enriched, 3.3 pTPM)
- DGKG: (cancer enhanced, 8.2 pTPM)
- QKI: (cancer enriched, 172.6 pTPM)
- KIF6: (group enriched, 3.5 pTPM)
- NUDT10: (group enriched, 9.2 pTPM)
- LKAAEAR1: (cancer enhanced, 2.2 pTPM)
- SCN2B: (cancer enhanced, 2.5 pTPM)
- ARHGEF6: (cancer enhanced, 52.3 pTPM)
- AP1S2: (group enriched, 91.7 pTPM)
- RAB39A: (cancer enhanced, 2.5 pTPM)
- CRYAB (crystallin alpha B): (group enriched, 3128.0 pTPM)
- CTNNA2 (catenin alpha 2): (group enriched, 42.1 pTPM)
- LHFPL3: (cancer enriched, 52.6 pTPM)
- FEZ1: (cancer enriched, 96.4 pTPM)
- CHD5: (cancer enhanced, 1.7 pTPM)
- KCNN2: (group enriched, 10.7 pTPM)
- SORCS3 (sortilin related VPS10 domain containing receptor 3): (group enriched, 3.1 pTPM)
- EPHA5: (cancer enhanced, 1.7 pTPM)
- TIMP4: (cancer enriched, 152.0 pTPM)
- SCN2A (sodium voltage-gated channel alpha subunit 2): (cancer enhanced, 2.4 pTPM)
- MCHR1: (group enriched, 6.8 pTPM)
- ACTN2: (cancer enhanced, 8.0 pTPM)
- DNAJC18: (cancer enhanced, 8.4 pTPM)
- SCHIP1: (cancer enriched, 115.5 pTPM)
- KIAA0408: (cancer enhanced, 8.1 pTPM)
- CSPG5: (cancer enriched, 165.8 pTPM)
- ENSG00000283765: (cancer enhanced, 4.0 pTPM)
- TTLL7: (cancer enhanced, 3.8 pTPM)
- CHRNA1: (cancer enhanced, 11.1 pTPM)
- NSG2 (neuronal vesicle trafficking associated 2): (cancer enriched, 34.7 pTPM)
- TCEAL5: (cancer enhanced, 27.9 pTPM)
- C2orf80: (cancer enriched, 27.4 pTPM)
- ADD2: (group enriched, 16.6 pTPM)
- GRIA3: (cancer enriched, 22.2 pTPM)
- B3GAT1: (group enriched, 52.3 pTPM)
- DRAXIN: (cancer enhanced, 7.9 pTPM)
- DSCAM: (cancer enriched, 6.8 pTPM)
- HMX1: (cancer enhanced, 1.8 pTPM)
- RASSF2: (cancer enriched, 79.3 pTPM)
- CADM4: (cancer enhanced, 182.7 pTPM)
- ZIC1: (cancer enhanced, 56.6 pTPM)
- SEPTIN3: (group enriched, 51.5 pTPM)
- BEND6: (cancer enriched, 14.2 pTPM)
- ZNF365 (zinc finger protein 365): (cancer enhanced, 4.8 pTPM)
- LRRC55: (cancer enriched, 14.7 pTPM)
- DEFA3: (group enriched, 3.4 pTPM)
- LGI1: (group enriched, 9.4 pTPM)
- SLC47A2 (solute carrier family 47 member 2): (group enriched, 11.8 pTPM)
- DPYSL4: (cancer enhanced, 27.5 pTPM)
- KCTD8: (cancer enhanced, 2.1 pTPM)
- PCDHGB2: (cancer enriched, 22.5 pTPM)
- NFASC: (cancer enhanced, 18.1 pTPM)
- SEZ6 (seizure related 6 homolog): (cancer enriched, 53.8 pTPM)
- PTCHD1 (patched domain containing 1): (cancer enhanced, 1.6 pTPM)
- NPPA: (cancer enriched, 21.9 pTPM)
- GAP43: (cancer enriched, 579.4 pTPM)
- CNRIP1 (cannabinoid receptor interacting protein 1): (cancer enhanced, 30.0 pTPM)
- LRRN2: (group enriched, 48.9 pTPM)
- RPRM: (group enriched, 12.3 pTPM)
- MEGF11: (cancer enhanced, 7.9 pTPM)
- TRIM69: (cancer enhanced, 4.4 pTPM)
- KCNMB4 (potassium calcium-activated channel subfamily M regulatory beta subunit 4): (cancer enhanced, 16.6 pTPM)
- TMEM221: (cancer enhanced, 5.5 pTPM)
- DCLK1 (doublecortin like kinase 1): (cancer enhanced, 24.4 pTPM)
- SLC11A1: (cancer enhanced, 11.9 pTPM)
- PCDH8: (cancer enhanced, 3.0 pTPM)
- HBA1: (cancer enhanced, 370.3 pTPM)
- TMEM158 (transmembrane protein 158): (cancer enhanced, 64.0 pTPM)
- KCNF1 (potassium voltage-gated channel modifier subfamily F member 1): (cancer enriched, 46.1 pTPM)
- MASP1: (group enriched, 40.6 pTPM)
